PMC5263239-mmc2.xls-SEM siMLL-AF4-MLL-AF4 Gene Targets With No Change In MLL-AF4 ChIP-seq Signal 28 Unique KMT2A
Homo sapiens, Enrichr library Rummagene transcription factors

Study: PMC5263239
Set type: gene sets mined from supplementary tables of open-access papers
Resource: https://rummagene.com/

Genes (22):
- ARHGAP15 (Rho GTPase activating protein 15)
- ARHGEF6 (Rac/Cdc42 guanine nucleotide exchange factor 6)
- CSNK1A1 (casein kinase 1 alpha 1)
- DNAJB4 (DnaJ heat shock protein family (Hsp40) member B4)
- DPT (dermatopontin)
- EXO1 (exonuclease 1)
- HDAC9 (histone deacetylase 9)
- HPS4 (HPS4 biogenesis of lysosomal organelles complex 3 subunit 2)
- KLRC1 (killer cell lectin like receptor C1)
- KLRC4 (killer cell lectin like receptor C4)
- MAP1LC3B (microtubule associated protein 1 light chain 3 beta)
- MAP1LC3B2 (microtubule associated protein 1 light chain 3 beta 2)
- MAP3K7CL (MAP3K7 C-terminal like)
- PIK3CG (phosphatidylinositol-4,5-bisphosphate 3-kinase catalytic subunit gamma)
- PRICKLE2 (prickle planar cell polarity protein 2)
- RGS1 (regulator of G protein signaling 1)
- SLAIN1 (SLAIN family member 1)
- SLC7A11 (solute carrier family 7 member 11)
- SNRNP27 (small nuclear ribonucleoprotein U4/U6.U5 subunit 27)
- TMEM69 (transmembrane protein 69)
- TSLIG1 (tRNA splicing ligase complex subunit 1)
- ZZZ3 (zinc finger ZZ-type containing 3)
